# core mediator complex

Organism: Rattus norvegicus
Source: Gene Ontology annotations
Aspect: cellular component
Evidence codes: IBA biological aspect of ancestor; IEA electronic annotation; ISO sequence orthology

A protein complex that interacts with the carboxy-terminal domain of the largest subunit of RNA polymerase II and plays an active role in transducing the signal from a transcription factor to the transcriptional machinery. The core mediator complex has a stimulatory effect on basal transcription, and contains most of the same subdomains as the larger form of mediator complex -- a head domain comprising proteins known in Saccharomyces as Srb2, -4, and -5, Med6, -8, and -11, and Rox3 proteins; a middle domain comprising Med1, -4, and -7, Nut1 and -2, Cse2, Rgr1, Soh1, and Srb7 proteins; and a tail consisting of Gal11p, Med2p, Pgd1p, and Sin4p -- but lacks the regulatory subcomplex comprising Ssn2, -3, and -8, and Srb8 proteins. Metazoan core mediator complexes have similar modular structures and include homologs of yeast Srb and Med proteins.

Genes annotated directly (4):
- LOC103694537 (mediator of RNA polymerase II transcription subunit 14-like): part of, IBA
- Med17 (mediator complex subunit 17): part of, IBA; IEA; ISO
- Med31 (mediator complex subunit 31): part of, IBA; IEA; ISO
- Med8 (mediator complex subunit 8): part of, IBA; IEA; ISO

Genes annotated directly: part of, ISO (11):
- Med15 (mediator complex subunit 15)
- Med16 (mediator complex subunit 16)
- Med19 (mediator complex subunit 19)
- Med22 (mediator complex subunit 22)
- Med23 (mediator complex subunit 23)
- Med24 (mediator complex subunit 24)
- Med25 (mediator complex subunit 25)
- Med26 (mediator complex subunit 26)
- Med27 (mediator complex subunit 27)
- Med6 (mediator complex subunit 6)
- Med9 (mediator complex subunit 9)

Genes annotated directly: part of, IEA; ISO (7):
Med1, Med10, Med11, Med21, Med28, Med30, Med7

Genes annotated directly: part of, IBA; ISO (4):
Med14, Med20, Med18, Med4

Identifier: GO:0070847
Synonyms: C mediator complex; S mediator complex
Parent terms: is a RNA polymerase II transcription regulator complex
